Organism: Homo sapiens
Source: TransmiR v3, literature

Activated microRNAs (3):
- hsa-mir-141: PMID 24163379
- hsa-mir-146b: PMID 24163379
- hsa-mir-410: PMID 21170085

Transcription factor: CDKN2A (cyclin dependent kinase inhibitor 2A)
